Disease: developmental and epileptic encephalopathy, 8
Species: Homo sapiens
Database: GenCC gene-disease validity submissions
Identifier: MONDO:0010375

Genes (1):
- ARHGEF9 (Cdc42 guanine nucleotide exchange factor 9): definitive (x-linked, Ambry Genetics); strong (x-linked, Labcorp Genetics (formerly Invitae)) PMID:2567804 PMID:15215304; supportive (x-linked, Orphanet) PMID:20301437; strong (x-linked, G2P) PMID:21633362 PMID:28589176; 1 more
